Organism: Canis lupus familiaris
Source: Gene Ontology annotations
Aspect: biological process
Evidence codes: IEA electronic annotation; ISS sequence or structural similarity

Genes annotated directly (1):
- DSG1 (desmoglein 1): involved in, IEA; ISS

Genes annotated directly: involved in, IEA (32):
- AGR2 (anterior gradient 2, protein disulphide isomerase family member)
- AKAP5 (A-kinase anchoring protein 5)
- ARHGEF16 (Rho guanine nucleotide exchange factor 16)
- ATP2B4
- CIB1 (calcium and integrin binding 1)
- CLIP3 (CAP-Gly domain containing linker protein 3)
- DLG1 (discs large MAGUK scaffold protein 1)
- DPP10 (dipeptidyl peptidase like 10)
- EGFR (epidermal growth factor receptor)
- EPHA2 (EPH receptor A2)
- EZR (ezrin)
- GPER1 (G protein-coupled estrogen receptor 1)
- ITGA3 (integrin subunit alpha 3)
- KIF5B (kinesin family member 5B)
- LGALS3 (galectin 3)
- LRP1 (LDL receptor related protein 1)
- NKD2 (NKD inhibitor of WNT signaling pathway 2)
- PDPK1 (3-phosphoinositide dependent protein kinase 1)
- PGRMC1 (progesterone receptor membrane component 1)
- PKP1 (plakophilin 1)
- PLS1 (plastin 1)
- PRKACA (protein kinase cAMP-activated catalytic subunit alpha)
- PRKCI (protein kinase C iota)
- PRNP (prion protein)
- RHOG (ras homolog family member G)
- STAC (SH3 and cysteine rich domain)
- STAC2 (SH3 and cysteine rich domain 2)
- STX4 (syntaxin 4)
- TNF (tumor necrosis factor)
- VIL1 (villin 1)
- WNT3A (Wnt family member 3A)
- ZDHHC5 (zDHHC palmitoyltransferase 5)

Further genes annotated to more specific terms (3):
- ANXA13 (annexin A13)
- CLN3 (CLN3 lysosomal/endosomal transmembrane protein, battenin)
- CNST (consortin, connexin sorting protein)

GO term: positive regulation of protein localization to plasma membrane
Any process that activates or increases the frequency, rate or extent of protein localization to plasma membrane.
Identifier: GO:1903078
Synonyms: positive regulation of protein localisation in plasma membrane; positive regulation of protein localization in plasma membrane; up regulation of protein localisation in plasma membrane; up regulation of protein localization in plasma membrane; up regulation of protein localization to plasma membrane; up-regulation of protein localisation in plasma membrane
Parent terms: is a regulation of protein localization to plasma membrane; is a positive regulation of protein localization to cell periphery; is a positive regulation of protein localization to membrane
Regulates: positively regulates protein localization to plasma membrane
Child terms with annotated genes: positive regulation of Golgi to plasma membrane protein transport (3); positive regulation of endosome to plasma membrane protein transport (1)
